# increased ornithine level

Organism: Mus musculus
Source: Mouse Genome Informatics, Mammalian Phenotype annotations of single-gene genotypes

increase in the amount of ornithine, an amino acid only rarely found in proteins, but which is important in living organisms as an intermediate in the reactions of the urea cycle and in arginine biosynthesis

Genes whose perturbation gives this phenotype (1):
- Aldh7a1 (aldehyde dehydrogenase family 7, member A1): Aldh7a1<tm1d(EUCOMM)Hmgu>/Aldh7a1<tm1d(EUCOMM)Hmgu> PMID:32969477

Further genes annotated to more specific terms (4):
Bcs1l, Oat, Slc3a1, Slc7a9

Identifier: MP:0030647
Parent terms: is a increased amino acid level; is a abnormal ornithine level
Child terms with annotated genes: ornithinuria (2); increased circulating ornithine level (2)
